primary lens fiber, eye
Homo sapiens, Human Reference Atlas ASCT+B tables

Located in: lens Fibers
Organ: eye

Protein markers (1):
BFSP2
